Organism: Sus scrofa
Source: Gene Ontology annotations
Aspect: biological process
Evidence codes: IEA electronic annotation

Genes annotated directly (1):
- HVCN1 (hydrogen voltage gated channel 1): involved in, IEA

Further genes annotated to more specific terms (7):
ZP4 CACNA1H IQCF1 RLN2 PRSS37 GLRA1 ZP3

GO term: regulation of acrosome reaction
Any process that modulates the frequency, rate or extent of the acrosome reaction.
Identifier: GO:0060046
Parent terms: is a regulation of reproductive process
Regulates: regulates acrosome reaction
Child terms with annotated genes: positive regulation of acrosome reaction (7)
